Set: spiral organ
Species: Homo sapiens
Database: Harmonizome dataset TISSUES Text-mining Tissue Protein Expression Evidence Scores
Description: The organ, resting on the basilar membrane in the cochlear duct, that contains the special sensory receptors for hearing; it consists of neuroepithelial hair cells and several types of supporting cells, including the inner and outer pillar cells, inner and outer phalangeal cells, border cells, and Hensen's cells. (BRENDA Tissue and Enzyme Source Ontology, BTO_0001691)
Set type: tissue
Association: protein-tissue associations from automated text-mining of biomedical literature
Measurement: association by text-mining

Genes (717):
MYO7A, CDH23, ATOH1, PCDH15, POU4F3, OTOF, SLC26A5, KCNQ4, MYO15A, MYO6, WHRN, ESPN, TMC1, GJB2, TMC2, ATP2B2, USH1C, CLRN1, MYO1C, PJVK, TECTB, PTPRQ, VANGL2, NTF3, BDNF,
BARHL1, PLS1, TMIE, NOTCH1, HES5, TECTA, MYO1E, KCNMA1, MCOLN3, CHRNA9, CHRNA4, NEUROG1, CALB2, FBXO2, CTBP2, OCM2, GRXCR1, PTPRR, CALB1, HHLA1, CALM3, CALM2, ADGRV1, CALM1, GJB6,
MYH15, OSCAR, STRCP1, STRC, SLC17A8, OCM, CASP3, NOX3, USH2A, TPRN, GFI1, CLDN14, JAG1, CEACAM16, OTOG, SLC26A4, MYO3A, RPS19, SOX2, KCNJ10, PVALB, SYP, VEZT, DNAH8, TMPRSS3,
PAX2, CHRNA10, P2RX2, DNTT, JAG2, KCNE1, CHAT, WDR1, TRPA1, KCNQ1, TRIOBP, GSDME, OTOS, EYA4, SLC1A3, JUN, PDZD7, FCHSD1, NEUROD1, TRPV4, MARCHF7, FOXI1, STT3A, USH1G, CLIC5,
MSRB3, CSN3, SYBU, OTOP1, ACHE, GDNF, MAPK8, CABP4, OTOA, ACTG1, TMPRSS4, LHFPL5, GATA3, DLL1, BMP4, DNAJC5B, FSCN1, FZD6, CALCA, RDX, FGFR3, SMPX, CELSR1, BSN, PRICKLE2,
MYO1F, EPS8, GRIA4, DIAPH3, CABP2, EIF4G2, CPXM2, TMC3, CAPN1, HCN1, FZD3, CDKN1B, ELMOD3, ENDOG, CIB2, KNCN, DNER, PRDM7, NTF4, PROX1, RIMBP2, DVL2, MYH14, GLB1, CASP9,
ATP2B1, MISP, MYO1B, HEY2, FGF20, LOXHD1, MIR183, MARVELD2, NES, SOX10, KCNA10, VAMP1, ALYREF, TRPC3, ELMOD1, ELP1, PTK7, SYT2, HSPA4, OTOR, FGF3, KCNQ5, EYA1, MYLK, ISL1,
SLC7A14, CNOT12, SRRM4, FSCN2, NGF, GJB3, FGF1, SLC17A7, AP1B1, PCDH11Y, EPHB3, OSBPL6, COCH, ACTB, CLDN9, FGF10, PCDH11X, KCNQ2, HPN, SLC12A2, PDSS1, HMX3, FGFR1, CHST15, HCN2,
PLBD1, AIFM1, PFN4, FOXG1, VANGL1, DNAAF1, MGAM, SUN1, PSAP, SLC26A2, PLS3, EMG1, POU4F1, SLC2A5, EML2, TMEM126A, KIF9, EMILIN1, SPTBN5, KCNQ3, KCNMB1, NGFR, SLC26A6, SYT1, MIR96,
MYO1H, MYO7B, PFN2, EPB41, PFN1, EPS8L2, CASP8, POU4F2, HMOX1, SOD2, AQP4, ARSG, ANKRD22, ARHGAP12, SKP1, EPHA4, FGF2, ZNF239, ZNF233, SOX21, OTX1, ANK1, SLC44A2, PDYN, HEY1,
ELMOD2, SYN1, TBL1X, CDHR2, RYK, HMG20B, MYH9, PITPNM1, ALG10B, SDF4, HMX2, UBE3B, BAX, EZR, MCOLN2, ZNF664, ARL5B, CAST, LFNG, TMPRSS5, GLS, IGF1, P2RX4, ANO8, MYO3B,
THRB, MSN, GRIA1, LMOD1, MYH1, CDKN2D, PACSIN1, TRPV1, TBL1Y, CELSR2, POU3F4, NOS3, AQP2, OPA1, LGR5, CIDEB, TBC1D24, PITPNM3, CRCP, ATP6AP1, CHD7, SLC12A1, PITPNM2, ILDR1, GJA1,
GAD2, GLS2, SHH, CHRNA1, TXNRD2, TIMM8B, TTYH1, NOS1, NPTXR, PANX3, CARD6, CDH1, CLCNKA, DNAJC5, S100A1, TPM1, SLC31A2, MECOM, HCN4, CELSR3, TWF2, EVI5, GUCY2C, CDH7, NPR1,
TEKT2, KLF10, CDKN1C, CDH4, GPSM2, MYCL, RBPJ, TUBA1A, XIAP, TRPV5, EPB41L1, EFNB2, SKA1, ADAM23, IFT140, IFT52, CHRNG, BSND, NOB1, AKT1, CDH20, PKD2L1, CDHR1, ATP8B1, SLITRK6,
KIF3C, SYT4, TBCE, NR3C1, AQP6, SIX1, CDH19, RIPOR2, SLC12A7, RAB15, PAK5, GFI1B, PKD1L3, COL11A2, SSTR1, DNM2, HSF1, TP53, LSS, PCDH18, SLC26A3, CASP6, CNGA3, NECTIN1, GAP43,
IFT172, TAC1, KCNA2, NOTCH3, SOBP, PANX2, CPLX3, SPRY3, KCTD12, CLMP, P2RX1, DECR1, NEFL, COL11A2P1, GSN, ENTPD2, DFFB, TJP1, TRPM1, SCN10A, DICER1, NR2F1, P2RX3, EHD4, VAMP2,
RGS9BP, ADAM22, PYCR1, CGN, BTD, S1PR2, SYNJ2, NEFM, ATP1B2, DBH, BCL2L1, CDH2, NOG, ANO3, HES6, FGFR2, KCNAB1, FOS, CAPNS1, SIK3, GRIN2A, SHROOM2, RYR1, HSPA4L, P2RX7,
BTAF1, NOTCH4, EFNB3, DVL1, GPX1, CAPRIN1, CIB1, ARHGAP17, WNT11, AQP5, RIC3, CBLN1, ADCY2, AGPS, SCNN1A, CLCNKB, SPTB, ODC1, ADAM28, SCN8A, NSF, PROK2, NPS, RIMS2, PEF1,
NEFH, CARD10, TFB1M, KCNK1, SCN11A, GLUL, EMILIN2, PLEKHG4, KIF3A, CLDN11, GPX4, NLRP4, FZD7, NMRK2, PANX1, DLG3, HIF1A, NGEF, FZD2, AQP3, IFT57, NRARP, FTL, FCHSD2, LMO4,
MAP4, NUMB, SLC16A6, TH, CEMIP, KCNC1, TNC, RAB8B, TJP2, MAP3K9, UNC45B, SHC2, SEMA6B, CLDN12, TAOK1, VASP, TRPV6, METTL13, PARD6B, ENOX1, SLC25A14, EFNA2, RGS18, WNT5A, CEBPG,
FAT3, MPZ, PSMC3IP, ODF2, CASK, PENK, TIMM8A, PRDX3, S100A6, GPR139, COBL, GSDMA, S100A3, HMOX2, ID1, DLX3, AMER1, SLC22A2, PDE6C, GPX5, TRPM4, CLASP2, NOP2, ID3, CACNA1H,
OLFM1, AXIN2, CNTF, FZD4, HOPX, LMX1A, MAP1S, CRIP2, EHD2, INS, PCDH17, SEMA6D, SPNS2, CSMD1, IRF6, PCDH7, FTH1, PCDH9, ENTPD5, DDR1, CYLD, CAT, HMX1, ATP8A1, PTGFR,
S100A5, ADAM9, ACER3, SLC44A1, FGF8, MBNL2, KRT86, MPP3, NTSR1, CAPN2, PRKG1, RAC3, NHERF2, FZR1, RAC1, SLC4A7, RAB11B, LIG3, CACNA1G, ACOT7, SEC24B, MON1A, KCNA5, RPIA, CNGA4,
ST3GAL5, ENO2, ADCY9, LMO3, CACNA1D, TNS2, DUOX2, PLLP, HOXB1, DUOX1, PRICKLE1, GCLC, KCNJ12, ALG11, ARL2, MAP1B, ERG, UBE2K, CEP104, MBTPS1, DACH1, KCNA1, DNM3, TRADD, RSPO2,
SSTR2, PLCE1, AGO2, SLC19A2, MAP4K4, CNGB1, LAMA3, ERC1, PCLO, RIMS1, CPLX1, A4GALT, KCNN2, SYT7, SNN, FAT4, VAPA, TSPAN1, EEF1A1P6, NRTN, NQO2, SLC38A1, GAS2, UNC13B, SLC26A7,
TOMM20, MVD, GNB5, DGAT2L6, IMMT, BTG3, EHD1, EEF1A1, ENTPD8, SSTR5, MAPRE2, NHERF1, RIPK1, ANTXR2, SLC38A2, KLHL2, LSR, SLC18A3, PRDM16, ATP2A3, HEYL, GFRA1, BIN1, CDC42, GRIA2,
IGBP1, PDE9A, NCBP1, HES1, KCNE3, CAMK4, MCL1, SLC1A1, SHF, SPTBN1, PHF12, SDHA, RYR3, GRIA3, KIF17, PCDH1, FZD1, KIF3B, DST, S1PR3, SPAG6, ARTN, FGF5, KARS1, TRPC1,
SYPL1, DNAI1, TRPV2, GJC3, ITGA8, MCOLN1, INPP5A, TPSG1, CAMLG, PAX8, GRIP1, LHX3, SQLE, PLCB1, KLF7, ATP2A2, DLG1, SNCB, TNFRSF1A, SELENOM, PDZK1IP1, MAPKAPK2, WNT7A, BBS4, RB1,
SOX3, HES7, ETFA, DLK1, HSD11B2, TOB1, ERBB4, CLCN5, TRPC5, SIRT4, ATP6V1B1, LRRC4C, SYNJ1, SSTR3, MBNL1, EPB41L2, SNX9
